Organism: Homo sapiens
Source: MSigDB 2026.2.Hs, GO biological process

Members (11):
DGKH, PIP4K2A, PIP4K2B, PIP4K2C, PITPNC1, PITPNM1, PITPNM2, PLCH2, SYNJ1, TIPE3, VAPB

Set: GOBP_1_PHOSPHATIDYL_1D_MYO_INOSITOL_4_5_BISPHOSPHATE_METABOLIC_PROCESS
1-phosphatidyl-1D-myo-inositol 4,5-bisphosphate metabolic process
Exact source: GO:1902633
